# ETHCHLORVYNOL

Organism: Homo sapiens
Source: DGIdb

Targets (16):
- GABRA4 (gamma-aminobutyric acid type A receptor subunit alpha4): positive modulator; ChEMBL
- GABRG1 (gamma-aminobutyric acid type A receptor subunit gamma1): positive modulator; ChEMBL
- GABRA3 (gamma-aminobutyric acid type A receptor subunit alpha3): positive modulator; ChEMBL
- GABRP (gamma-aminobutyric acid type A receptor subunit pi): positive modulator; ChEMBL
- GABRB1 (gamma-aminobutyric acid type A receptor subunit beta1): positive modulator; ChEMBL
- GABRA1 (gamma-aminobutyric acid type A receptor subunit alpha1): positive modulator; ChEMBL, TTD
- GABRG3 (gamma-aminobutyric acid type A receptor subunit gamma3): positive modulator; ChEMBL
- GABRB3 (gamma-aminobutyric acid type A receptor subunit beta3): positive modulator; ChEMBL
- GABRA5 (gamma-aminobutyric acid type A receptor subunit alpha5): positive modulator; ChEMBL
- GABRA2 (gamma-aminobutyric acid type A receptor subunit alpha2): positive modulator; ChEMBL
- GABRA6 (gamma-aminobutyric acid type A receptor subunit alpha6): positive modulator; ChEMBL
- GABRQ (gamma-aminobutyric acid type A receptor subunit theta): positive modulator; ChEMBL
- GABRE (gamma-aminobutyric acid type A receptor subunit epsilon): positive modulator; ChEMBL
- GABRB2 (gamma-aminobutyric acid type A receptor subunit beta2): positive modulator; ChEMBL, TTD
- GABRG2 (gamma-aminobutyric acid type A receptor subunit gamma2): positive modulator; ChEMBL
- GABRD (gamma-aminobutyric acid type A receptor subunit delta): positive modulator; ChEMBL
